Organism: Sus scrofa
Source: Gene Ontology annotations
Aspect: biological process
Evidence codes: IEA electronic annotation

Genes annotated directly: involved in, IEA (9):
- A0A5G2QF48
- NME1 (NME/NM23 nucleoside diphosphate kinase 1)
- NME2 (NME/NM23 nucleoside diphosphate kinase 2)
- NME3 (NME/NM23 nucleoside diphosphate kinase 3)
- NME4 (NME/NM23 nucleoside diphosphate kinase 4)
- NME5 (NME/NM23 family member 5)
- NME6 (NME/NM23 nucleoside diphosphate kinase 6)
- NME7 (NME/NM23 family member 7)
- NME9 (NME/NM23 family member 9)

GO term: UTP biosynthetic process
The chemical reactions and pathways resulting in the formation of UTP, uridine (5'-)triphosphate.
Identifier: GO:0006228
Synonyms: UTP anabolism; UTP biosynthesis; UTP formation; UTP synthesis
Parent terms: is a nucleoside triphosphate biosynthetic process; is a pyrimidine ribonucleoside triphosphate biosynthetic process; is a pyrimidine ribonucleotide biosynthetic process; is a UTP metabolic process
